Organism: Arabidopsis thaliana
Source: AGRIS AtRegNet

DAP-seq targets, PMID 27203113 (2420):
4CL1, 4CL2, 4CL3, 4CL5, A/N-InvB, AARE, AAT, ABA4, ABC4, ABCA2, ABCA4, ABCB1, ABCB18, ABCB20, ABCG1, ABCG11, ABCG12, ABCG16, ABCG2, ABCG23, ABCG26, ABCG28, ABCG29, ABCG3, ABCG33,
ABCG5, ABCI19, ABO6, ACA10, ACA7, ACAT2, ACD11, ACLA-2, ACLA-3, ACLB-1, ACOS5, ACR7, ACS4, ADAP, ADCL, ADF4, ADF5, ADK1, ADS4, ADT1, ADT4, ADT5, ADT6, AFB5, AFH1,
AFH14, AGL12, AGL16, AGL20, AGL26, AGL33, AGL36, AGL46, AGL86, AGL92, AGL95, AGO1, AGO5, AGP10, AGP11, AGP19, AGP21, AGP3, AGP30, AGP31, AGP6, AGP7, AGP9, AGY1, AHL22,
AIG1, AIG2, AILP1, ALA2, ALB3, ALDH2B7, ALDH3F1, ALDH3H1, ALY2, AMT1;2, AMT1;3, AMT1;5, AN, AN3, ANAC087, ANT1, AO4, AOP3, AP4.3A, APG2, APK, APL2, APR1, APS2, APT1,
ARA7, ARAC5, ARF1, ARF11, ARF19, ARFB1B, ARGAH1, ARI6, ARI8, ARK2, ARLA1C, ARPC4, ARR3, ARR7, ARR9, AS2, ASN1, AT-HF, AT1G01490, AT1G01725, AT1G01980, AT1G02030, AT1G02110, AT1G02590, AT1G02952,
AT1G03040, AT1G03350, AT1G04300, AT1G04660, AT1G05040, AT1G05135, AT1G05170, AT1G05370, AT1G05380, AT1G06000, AT1G06550, AT1G06710, AT1G07100, AT1G07450, AT1G07702, AT1G07870, AT1G08760, AT1G08910, AT1G09060, AT1G09110, AT1G09176, AT1G09320, AT1G09470, AT1G10020, AT1G10140,
AT1G10390, AT1G10640, AT1G11070, AT1G11090, AT1G11230, AT1G11360, AT1G11370, AT1G11820, AT1G12000, AT1G12380, AT1G12411, AT1G12460, AT1G13130, AT1G13200, AT1G13370, AT1G13480, AT1G13730, AT1G13940, AT1G14040, AT1G14120, AT1G14170, AT1G14580, AT1G14600, AT1G14686, AT1G14710,
AT1G15260, AT1G15740, AT1G16100, AT1G16310, AT1G16350, AT1G16515, AT1G16790, AT1G17080, AT1G18485, AT1G18610, AT1G18700, AT1G18720, AT1G18735, AT1G18760, AT1G18871, AT1G18900, AT1G19190, AT1G19485, AT1G19840, AT1G20290, AT1G20490, AT1G20950, AT1G21260, AT1G21420, AT1G21470,
AT1G21680, AT1G21810, AT1G21920, AT1G22030, AT1G22080, AT1G22180, AT1G22410, AT1G22470, AT1G22540, AT1G23000, AT1G23040, AT1G23052, AT1G23205, AT1G23700, AT1G24000, AT1G24250, AT1G24267, AT1G24290, AT1G24600, AT1G25530, AT1G26160, AT1G26200, AT1G26500, AT1G26815, AT1G26911,
AT1G27030, AT1G27050, AT1G27220, AT1G27330, AT1G27890, AT1G27900, AT1G28007, AT1G28080, AT1G28240, AT1G28400, AT1G28410, AT1G28610, AT1G28630, AT1G28680, AT1G28815, AT1G29320, AT1G29380, AT1G29500, AT1G29540, AT1G29630, AT1G29720, AT1G29790, AT1G29880, AT1G30090, AT1G30455,
AT1G30475, AT1G30720, AT1G30730, AT1G30820, AT1G31130, AT1G31300, AT1G31380, AT1G31390, AT1G31400, AT1G31440, AT1G31490, AT1G31670, AT1G31710, AT1G31850, AT1G32190, AT1G32290, AT1G32650, AT1G32670, AT1G32740, AT1G33170, AT1G33530, AT1G33600, AT1G34020, AT1G34042, AT1G34110,
AT1G34280, AT1G34350, AT1G34360, AT1G34640, AT1G35146, AT1G35513, AT1G35740, AT1G35830, AT1G36060, AT1G36200, AT1G36270, AT1G36630, AT1G36675, AT1G40104, AT1G42110, AT1G42320, AT1G42430, AT1G42602, AT1G42718, AT1G42888, AT1G43030, AT1G43070, AT1G43300, AT1G44191, AT1G44224,
AT1G44478, AT1G44990, AT1G45150, AT1G45163, AT1G46840, AT1G47280, AT1G47370, AT1G47405, AT1G47480, AT1G47705, AT1G47970, AT1G48080, AT1G48325, AT1G48330, AT1G48430, AT1G48570, AT1G48610, AT1G48680, AT1G48840, AT1G48860, AT1G48990, AT1G49250, AT1G49350, AT1G49450, AT1G49490,
AT1G49650, AT1G49800, AT1G49830, AT1G49840, AT1G50130, AT1G50620, AT1G51520, AT1G51645, AT1G51870, AT1G52120, AT1G52130, AT1G52370, AT1G52565, AT1G52610, AT1G52615, AT1G52630, AT1G53110, AT1G53260, AT1G53366, AT1G53400, AT1G53635, AT1G53780, AT1G54050, AT1G54410, AT1G54445,
AT1G54610, AT1G54985, AT1G55200, AT1G55210, AT1G55340, AT1G55365, AT1G55928, AT1G56310, AT1G56390, AT1G56400, AT1G56423, AT1G56540, AT1G56640, AT1G56660, AT1G56690, AT1G57660, AT1G57710, AT1G57780, AT1G58170, AT1G60020, AT1G60400, AT1G60420, AT1G60480, AT1G60590, AT1G60670,
AT1G60900, AT1G61050, AT1G61060, AT1G61670, AT1G61710, AT1G61850, AT1G61980, AT1G62085, AT1G62290, AT1G62305, AT1G62333, AT1G62480, AT1G63060, AT1G63080, AT1G63290, AT1G63550, AT1G63630, AT1G63660, AT1G64190, AT1G64255, AT1G64355, AT1G64620, AT1G64650, AT1G65150, AT1G66345,
AT1G67635, AT1G67700, AT1G67856, AT1G68490, AT1G68670, AT1G68780, AT1G68810, AT1G68845, AT1G68850, AT1G68960, AT1G69080, AT1G69140, AT1G69150, AT1G69170, AT1G69300, AT1G69680, AT1G69790, AT1G69910, AT1G69980, AT1G70130, AT1G70250, AT1G70340, AT1G70570, AT1G70770, AT1G70885,
AT1G71000, AT1G71691, AT1G72070, AT1G72240, AT1G72350, AT1G73240, AT1G73760, AT1G73850, AT1G74360, AT1G75160, AT1G75163, AT1G75190, AT1G75230, AT1G75290, AT1G75360, AT1G75370, AT1G75720, AT1G76065, AT1G76070, AT1G76250, AT1G76400, AT1G76510, AT1G76550, AT1G76610, AT1G77500,
AT1G77600, AT1G78250, AT1G78400, AT1G78990, AT1G79170, AT1G79870, AT1G80220, AT1G80360, AT1G80745, AT2G01008, AT2G01010, AT2G01023, AT2G01240, AT2G01510, AT2G01600, AT2G01667, AT2G01780, AT2G01820, AT2G01840, AT2G02550, AT2G03370, AT2G03550, AT2G03667, AT2G04035, AT2G04400,
AT2G04925, AT2G04930, AT2G05115, AT2G05420, AT2G05632, AT2G05800, AT2G05801, AT2G05803, AT2G06140, AT2G06790, AT2G06845, AT2G07660, AT2G10030, AT2G10480, AT2G11150, AT2G11240, AT2G11530, AT2G11670, AT2G11775, AT2G11830, AT2G12000, AT2G12460, AT2G12475, AT2G12660, AT2G13000,
AT2G14255, AT2G14520, AT2G14692, AT2G14860, AT2G14940, AT2G15042, AT2G15045, AT2G15260, AT2G15280, AT2G15730, AT2G15815, AT2G15980, AT2G16230, AT2G16510, AT2G16580, AT2G16610, AT2G16710, AT2G16760, AT2G16800, AT2G17280, AT2G17490, AT2G17787, AT2G18115, AT2G18196, AT2G18480,
AT2G18490, AT2G18890, AT2G18917, AT2G19210, AT2G19290, AT2G19796, AT2G19870, AT2G20110, AT2G20250, AT2G20470, AT2G21160, AT2G21340, AT2G21640, AT2G21725, AT2G22080, AT2G22320, AT2G22420, AT2G22510, AT2G22660, AT2G22890, AT2G22905, AT2G22930, AT2G23090, AT2G23540, AT2G23690,
AT2G23900, AT2G23910, AT2G24280, AT2G24310, AT2G24600, AT2G24620, AT2G24650, AT2G24700, AT2G24834, AT2G25100, AT2G25530, AT2G25737, AT2G25970, AT2G26110, AT2G26340, AT2G26720, AT2G26940, AT2G27130, AT2G27228, AT2G27360, AT2G27650, AT2G27680, AT2G27740, AT2G27980, AT2G28060,
AT2G28105, AT2G28360, AT2G28410, AT2G28540, AT2G28920, AT2G28940, AT2G28970, AT2G29000, AT2G29040, AT2G29210, AT2G29600, AT2G29628, AT2G29679, AT2G29710, AT2G29780, AT2G29810, AT2G29910, AT2G30150, AT2G30480, AT2G30630, AT2G30680, AT2G30700, AT2G30720, AT2G30850, AT2G30933,
AT2G31050, AT2G31140, AT2G31370, AT2G31390, AT2G31590, AT2G31670, AT2G31751, AT2G31860, AT2G32280, AT2G32710, AT2G32870, AT2G32970, AT2G33170, AT2G33255, AT2G33520, AT2G33680, AT2G33850, AT2G33970, AT2G34185, AT2G34310, AT2G34355, AT2G34800, AT2G35080, AT2G35170, AT2G35330,
AT2G35765, AT2G36290, AT2G36500, AT2G36550, AT2G36560, AT2G36720, AT2G36881, AT2G37230, AT2G37500, AT2G37690, AT2G38780, AT2G38800, AT2G39110, AT2G39360, AT2G40070, AT2G40720, AT2G40815, AT2G40820, AT2G41040, AT2G41170, AT2G41415, AT2G41450, AT2G41710, AT2G41820, AT2G41990,
AT2G42190, AT2G42360, AT2G42940, AT2G43160, AT2G43390, AT2G43420, AT2G43580, AT2G43745, AT2G43800, AT2G44240, AT2G44250, AT2G44304, AT2G44383, AT2G44400, AT2G44500, AT2G44735, AT2G44820, AT2G44940, AT2G45220, AT2G45290, AT2G45300, AT2G45610, AT2G45620, AT2G45910, AT2G46150,
AT2G46320, AT2G46535, AT2G46550, AT2G46915, AT2G47360, AT2G47370, AT2G47530, AT2G47630, AT2G48160, AT3G01300, AT3G01325, AT3G01490, AT3G01560, AT3G01590, AT3G01880, AT3G01980, AT3G02360, AT3G02670, AT3G02770, AT3G02880, AT3G03150, AT3G03590, AT3G03920, AT3G03940, AT3G04500,
AT3G04540, AT3G04550, AT3G04590, AT3G04780, AT3G05390, AT3G05410, AT3G05460, AT3G05602, AT3G06200, AT3G06390, AT3G06750, AT3G07170, AT3G07270, AT3G07290, AT3G07470, AT3G07500, AT3G08530, AT3G08600, AT3G08885, AT3G08890, AT3G09000, AT3G09032, AT3G09200, AT3G09980, AT3G10260,
AT3G10845, AT3G11100, AT3G11210, AT3G11280, AT3G11320, AT3G11405, AT3G11490, AT3G11580, AT3G11590, AT3G11850, AT3G12210, AT3G12590, AT3G12900, AT3G12965, AT3G13227, AT3G13240, AT3G13350, AT3G13590, AT3G13610, AT3G13990, AT3G14360, AT3G14880, AT3G15010, AT3G15040, AT3G15080,
AT3G15220, AT3G15250, AT3G15920, AT3G16060, AT3G16710, AT3G16780, AT3G16850, AT3G16851, AT3G16940, AT3G17130, AT3G17200, AT3G17290, AT3G17500, AT3G17580, AT3G17680, AT3G18210, AT3G18350, AT3G18360, AT3G18560, AT3G18777, AT3G19020, AT3G19070, AT3G19100, AT3G19120, AT3G19184,
AT3G19360, AT3G19500, AT3G19540, AT3G19615, AT3G20015, AT3G20850, AT3G20898, AT3G21040, AT3G21590, AT3G21755, AT3G22121, AT3G22136, AT3G22142, AT3G22150, AT3G22450, AT3G22540, AT3G22600, AT3G22800, AT3G22968, AT3G22970, AT3G23320, AT3G23620, AT3G24030, AT3G24070, AT3G24190,
AT3G24240, AT3G24506, AT3G24530, AT3G24600, AT3G24840, AT3G25715, AT3G25790, AT3G26110, AT3G26430, AT3G26935, AT3G27100, AT3G27220, AT3G27250, AT3G27350, AT3G27416, AT3G27570, AT3G27770, AT3G28280, AT3G28350, AT3G28370, AT3G28460, AT3G28600, AT3G28790, AT3G29032, AT3G29034,
AT3G29120, AT3G29130, AT3G29310, AT3G29572, AT3G29720, AT3G29755, AT3G29767, AT3G29781, AT3G29787, AT3G29830, AT3G30110, AT3G30170, AT3G30213, AT3G30219, AT3G30300, AT3G30335, AT3G30520, AT3G30570, AT3G30630, AT3G30712, AT3G30746, AT3G30790, AT3G30838, AT3G31023, AT3G32031,
AT3G32036, AT3G32047, AT3G32150, AT3G32226, AT3G32445, AT3G33055, AT3G33058, AT3G33169, AT3G33530, AT3G41979, AT3G42052, AT3G42180, AT3G42190, AT3G42350, AT3G42400, AT3G42550, AT3G42653, AT3G42850, AT3G43060, AT3G43126, AT3G43310, AT3G43315, AT3G43520, AT3G43546, AT3G43573,
AT3G43654, AT3G43670, AT3G43726, AT3G43825, AT3G43828, AT3G44000, AT3G44205, AT3G44264, AT3G44605, AT3G44755, AT3G45190, AT3G45210, AT3G45490, AT3G45673, AT3G45770, AT3G45830, AT3G45840, AT3G45940, AT3G46170, AT3G46186, AT3G46500, AT3G46610, AT3G46680, AT3G46920, AT3G46950,
AT3G46960, AT3G47200, AT3G47590, AT3G47680, AT3G47980, AT3G48020, AT3G48180, AT3G48185, AT3G48840, AT3G49050, AT3G49051, AT3G49190, AT3G49645, AT3G49720, AT3G49930, AT3G49950, AT3G49970, AT3G50090, AT3G50250, AT3G50400, AT3G50685, AT3G51130, AT3G51135, AT3G51940, AT3G52072,
AT3G52230, AT3G52320, AT3G52640, AT3G53100, AT3G53190, AT3G53330, AT3G54240, AT3G54290, AT3G54363, AT3G54680, AT3G55420, AT3G55430, AT3G55590, AT3G55735, AT3G55840, AT3G56580, AT3G56780, AT3G56870, AT3G56930, AT3G57250, AT3G57450, AT3G57460, AT3G57500, AT3G57570, AT3G59110,
AT3G59120, AT3G59210, AT3G59300, AT3G59415, AT3G59850, AT3G60060, AT3G60080, AT3G60318, AT3G60340, AT3G60560, AT3G60580, AT3G60790, AT3G60972, AT3G61610, AT3G62097, AT3G62200, AT3G62580, AT3G62590, AT3G62735, AT3G63380, AT3G63445, AT4G00390, AT4G00750, AT4G00955, AT4G01110,
AT4G01280, AT4G01460, AT4G01490, AT4G01730, AT4G01870, AT4G01985, AT4G02410, AT4G02830, AT4G02940, AT4G03020, AT4G03030, AT4G03340, AT4G03540, AT4G03566, AT4G03740, AT4G04120, AT4G04420, AT4G04601, AT4G05018, AT4G05340, AT4G06570, AT4G06598, AT4G06635, AT4G06700, AT4G07496,
AT4G07515, AT4G07516, AT4G07780, AT4G08000, AT4G08033, AT4G08071, AT4G08092, AT4G08210, AT4G08340, AT4G08570, AT4G08740, AT4G09810, AT4G10360, AT4G10400, AT4G10510, AT4G10603, AT4G10800, AT4G11175, AT4G11211, AT4G11270, AT4G11290, AT4G11450, AT4G11690, AT4G11800, AT4G12220,
AT4G12290, AT4G12640, AT4G13263, AT4G13445, AT4G13455, AT4G13470, AT4G13600, AT4G13611, AT4G13615, AT4G13710, AT4G13760, AT4G13860, AT4G13918, AT4G14060, AT4G14165, AT4G14200, AT4G14300, AT4G14350, AT4G14420, AT4G14720, AT4G14980, AT4G15020, AT4G15120, AT4G15160, AT4G15390,
AT4G15710, AT4G15810, AT4G15930, AT4G15960, AT4G15980, AT4G16141, AT4G16150, AT4G16267, AT4G16380, AT4G16410, AT4G16563, AT4G16660, AT4G16750, AT4G16850, AT4G16855, AT4G17100, AT4G17390, AT4G17483, AT4G17620, AT4G17900, AT4G17914, AT4G17975, AT4G18570, AT4G18596, AT4G18670,
AT4G19110, AT4G19112, AT4G19270, AT4G19450, AT4G19590, AT4G19645, AT4G20040, AT4G20880, AT4G21620, AT4G21630, AT4G21895, AT4G22020, AT4G22066, AT4G22110, AT4G22320, AT4G22380, AT4G22470, AT4G22485, AT4G22505, AT4G22720, AT4G22754, AT4G23490, AT4G23500, AT4G23840, AT4G23870,
AT4G24015, AT4G24025, AT4G24070, AT4G24130, AT4G24550, AT4G24700, AT4G24710, AT4G24975, AT4G25320, AT4G25330, AT4G25580, AT4G25690, AT4G25830, AT4G26488, AT4G26540, AT4G26940, AT4G27020, AT4G27300, AT4G27570, AT4G27720, AT4G27740, AT4G28080, AT4G28140, AT4G28260, AT4G28290,
AT4G28450, AT4G28480, AT4G28780, AT4G29020, AT4G29690, AT4G29700, AT4G29970, AT4G30770, AT4G30910, AT4G30975, AT4G31115, AT4G31150, AT4G31196, AT4G31320, AT4G31760, AT4G31830, AT4G31880, AT4G32140, AT4G32285, AT4G32460, AT4G32475, AT4G32510, AT4G32610, AT4G32700, AT4G32870,
AT4G32915, AT4G32950, AT4G33080, AT4G33320, AT4G33540, AT4G33890, AT4G33970, AT4G34140, AT4G34550, AT4G34960, AT4G35030, AT4G35080, AT4G35110, AT4G35165, AT4G35170, AT4G35220, AT4G35690, AT4G35880, AT4G36648, AT4G36808, AT4G36820, AT4G36860, AT4G36945, AT4G36988, AT4G37290,
AT4G37620, AT4G37900, AT4G38030, AT4G38080, AT4G38225, AT4G38710, AT4G38860, AT4G38980, AT4G39320, AT4G39530, AT4G39550, AT4G39720, AT4G39756, AT4G39780, AT4G39970, AT4G40045, AT59, AT5G01020, AT5G01380, AT5G01760, AT5G01870, AT5G01881, AT5G01890, AT5G01960, AT5G02240,
AT5G02540, AT5G02580, AT5G02890, AT5G03380, AT5G03490, AT5G05190, AT5G05220, AT5G05530, AT5G05650, AT5G05840, AT5G06550, AT5G06830, AT5G07020, AT5G07170, AT5G07310, AT5G07400, AT5G07475, AT5G07710, AT5G07740, AT5G08320, AT5G08500, AT5G08660, AT5G08680, AT5G09655, AT5G09890,
AT5G10130, AT5G10160, AT5G10210, AT5G10340, AT5G10525, AT5G10745, AT5G11225, AT5G11580, AT5G12010, AT5G12360, AT5G12400, AT5G12420, AT5G12470, AT5G12850, AT5G13090, AT5G13200, AT5G13250, AT5G13760, AT5G13900, AT5G14035, AT5G14150, AT5G14410, AT5G14480, AT5G14520, AT5G14530,
AT5G14920, AT5G14980, AT5G15740, AT5G15880, AT5G16336, AT5G16460, AT5G16550, AT5G16740, AT5G16920, AT5G17010, AT5G17090, AT5G17160, AT5G17210, AT5G17610, AT5G17630, AT5G17930, AT5G17980, AT5G18190, AT5G18230, AT5G18430, AT5G18650, AT5G19015, AT5G19060, AT5G19100, AT5G19485,
AT5G19760, AT5G19890, AT5G19970, AT5G20120, AT5G20190, AT5G20610, AT5G20660, AT5G20760, AT5G20780, AT5G20880, AT5G22020, AT5G22040, AT5G22200, AT5G22270, AT5G22620, AT5G22780, AT5G22870, AT5G22930, AT5G23110, AT5G23170, AT5G23180, AT5G23520, AT5G23750, AT5G23890, AT5G23920,
AT5G24080, AT5G24260, AT5G24318, AT5G24350, AT5G24640, AT5G24760, AT5G25070, AT5G25230, AT5G25300, AT5G25360, AT5G25950, AT5G26330, AT5G26620, AT5G26710, AT5G26730, AT5G26731, AT5G26840, AT5G26960, AT5G27400, AT5G27460, AT5G27650, AT5G27770, AT5G27882, AT5G27889, AT5G27950,
AT5G28250, AT5G28280, AT5G28469, AT5G28500, AT5G28545, AT5G28560, AT5G28570, AT5G28642, AT5G28672, AT5G28673, AT5G28790, AT5G28821, AT5G28824, AT5G28940, AT5G29015, AT5G29056, AT5G29762, AT5G31770, AT5G31821, AT5G31838, AT5G31845, AT5G32513, AT5G32925, AT5G33200, AT5G33388,
AT5G34431, AT5G34581, AT5G35111, AT5G35230, AT5G35416, AT5G35608, AT5G35930, AT5G35960, AT5G37550, AT5G37710, AT5G38220, AT5G38400, AT5G38700, AT5G38750, AT5G38830, AT5G39205, AT5G39410, AT5G39600, AT5G39770, AT5G39990, AT5G40000, AT5G40150, AT5G40570, AT5G40590, AT5G40800,
AT5G41071, AT5G41140, AT5G41450, AT5G41491, AT5G41680, AT5G41690, AT5G42060, AT5G42092, AT5G42150, AT5G42232, AT5G42310, AT5G42510, AT5G42620, AT5G42740, AT5G42765, AT5G42785, AT5G42830, AT5G43190, AT5G43310, AT5G43403, AT5G43415, AT5G43930, AT5G43950, AT5G44170, AT5G44350,
AT5G44470, AT5G44630, AT5G44730, AT5G44760, AT5G44920, AT5G45113, AT5G45290, AT5G45440, AT5G45670, AT5G46115, AT5G46160, AT5G46220, AT5G46580, AT5G46910, AT5G46915, AT5G47000, AT5G47030, AT5G47050, AT5G47260, AT5G47530, AT5G47610, AT5G47710, AT5G47800, AT5G47818, AT5G48050,
AT5G48550, AT5G48655, AT5G48830, AT5G49350, AT5G49420, AT5G49435, AT5G49440, AT5G49465, AT5G49680, AT5G49690, AT5G49800, AT5G49860, AT5G50020, AT5G50360, AT5G50370, AT5G51410, AT5G51670, AT5G51780, AT5G51812, AT5G51920, AT5G51950, AT5G51970, AT5G51980, AT5G52530, AT5G52930,
AT5G53320, AT5G53360, AT5G53540, AT5G53570, AT5G53588, AT5G53590, AT5G53990, AT5G54150, AT5G54830, AT5G55340, AT5G55350, AT5G55600, AT5G55620, AT5G55670, AT5G55856, AT5G56610, AT5G56770, AT5G56900, AT5G56975, AT5G57040, AT5G57120, AT5G57130, AT5G57181, AT5G57200, AT5G57950,
AT5G58000, AT5G58090, AT5G58150, AT5G58160, AT5G58375, AT5G58790, AT5G59050, AT5G59080, AT5G59770, AT5G60022, AT5G60060, AT5G60160, AT5G60940, AT5G61050, AT5G61290, AT5G61510, AT5G61520, AT5G61550, AT5G61570, AT5G61620, AT5G61865, AT5G61890, AT5G62210, AT5G62760, AT5G62890,
AT5G64090, AT5G64270, AT5G64401, AT5G64540, AT5G64640, AT5G64850, AT5G65220, AT5G65240, AT5G65250, AT5G65550, AT5G65687, AT5G66070, AT5G66120, AT5G66180, AT5G66220, AT5G66230, AT5G66490, AT5G66820, AT5G66950, AT5G67430, AT5G67455, AT5G67510, ATA1, ATATH8, ATCAD4,
ATG18C, ATG2, ATGA2OX1, ATHB13, ATHSRP54A, AtIPCS1, AtIPCS2, ATL43, ATMIN7, ATMS1, ATP-PRT2, ATR2, ATRAD17, ATRZ-1A, ATX2, ATXR6, AUX1, AVP1, AXS2, AZG2, BAC2, BAM4, BAT5, BBX19, BCAT-1,
BCCP2, BCDH BETA1, BCE2, BEH4, BEL10, BETA-TIP, BGAL12, BGAL2, BGLU17, BGLU46, BGLU47, bHLH093, bHLH11, BIO1, BIP1, BR6OX2, BRI1, BRIZ2, BRL3, BSL2, BSL3, BT3, BT5, BTF3, BUBR1,
BXL1, BXL3, BZIP17, bZIP19, BZS1, C4H, CA1, CAD9, CAM9, Cand1, Cand8, CARA, CAT2, CAT4, CB5-B, CB5-C, CBL, CBR, CCD1, CCoAOMT1, CCR1, CCR4, CDF1, CDG1, CEF,
CER4, CER9, CFIM-25, CHIL, CHX12, CHX25, cICDH, CINV1, CINV2, CIP111, CIPK12, CIPK18, CKL13, ckl8, CKX6, CKX7, CLC-A, CLC-C, CLE17, CLH1, CLPB2, CLPB4, CLV2, CM1, CM3,
CNGC10, CNGC14, CNGC16, COB, COL4, COL5, COQ3, CP1, CP12-3, CP29, CPD, cpHsc70-1, cpHsc70-2, CPK15, CPL3, cPT5, CR4, CRK21, CRL2, CRLK2, CRR28, CRS1, CRT1, CRTISO, CSA1,
CSLA02, CSLA07, CSLB06, CSLE1, CSR1, CUE1, CUL2, CWLP, CXE12, CXE17, CYCP1;1, CYP51G2, CYP704B1, CYP705A1, CYP705A3, CYP705A4, CYP706A4, CYP716A1, CYP71A16, CYP71A28, CYP735A2, CYP77A5P, CYP81D5, CYP81D6, CYP81D7,
CYP81H1, CYP82C3, CYP83A1, CYP86A8, CYP98A3, CYSC1, D6PK, DAC, DBR1, DCP1, DCP5-L, DEG1, DEG10, DEG14, DEK1, DET1, DFB, DFL1, DFR, DGAT2, DGAT3, DGK5, DGL, DHNAT1, DIR6,
DJ1C, DJ1F, DMT2, DOF2, DRIP2, ECB2, ECI1, ECP63, EDA9, EGL3, EIF4G, ELF8, EMB1080, EMB1135, EMB1144, emb1211, emb1997, EMB2016, EMB2247, EMB2271, EMB2745, EMB2766, EMB2768, EMB3011, EMB3135,
EME1B, EMS1, ENO1, ENODL11, ENODL18, ENODL21, EOL2, EP1, ERA1, ERCC1, ERF104, ESE3, ESK1, ESL1, ESP, ESP1, EX2, EXL7, EXO70G1, EXO70G2, EXPA1, EXPA10, EXPA11, EXPA14, EXPA17,
EXPA21, EXPA4, EXPA8, EXPA9, EXPB1, EXT10, F3H, F8H, FAD3, FADA, FAR5, FAR7, FATB, FBA8, FBH2, FC2, FdC1, FED A, FER, FKBP13, FKD1, FLA5, FLD, FLK, FLN1,
FP3, FRA8, FRK1, FRO3, FRUCT5, FTM1, FTSH11, FUS9, FUT4, G18E, G18F, G2484-1, G6PD6, GA20OX4, GAMMA CA1, GAMMA CA2, GAMMA-TIP, GATA1, GDI1, GEA6, GH9C2, GID1B, GIK, GIP2, GLN1;4,
GLP5, GLR3.6, GLT1, GLX2-1, GLY3, GLYI4, GONST4, GORK, GPAT1, GPAT6, GPT1, GR-RBP1, GR1, GRF3, GRF4, GRP20, GRP23, GRXS13, GSA2, GSH2, GSK1, GSR2, GSTF12, GSTU20, GT13,
GTL1, GUN1, GUS3, GYRB1, GYRB2, HA2, HAG1, HAM4, HB18, HB26, HB31, HCF101, HCT, HDA15, HDG1, HDG7, HEC2, HEXO3, HHP1, HHP2, HIRA, HMG, HMGB6, HMT-1, HPT1,
HSC70-1, HSF4, HSFA6B, HSI2, HSL1, HSL2, HSP23.6-MITO, HSP93-III, HTH, HTR12, IAA13, IAA15, IAA28, IAA34, ICK1, ICK3, IDD11, IDD16, IDD2, ILL2, ILL6, ILR3, IMPA-2, IMPA-7, IMPL2,
INO80, INP1, INT3, IOS1, IPT6, iqd2, IQD22, IQD31, iqd9, IRT1, IRX3, IWS1, J20, JAZ5, KAK, KAS III, KAT5, KCS10, KCS2, KEA1, KNAT7, KOR2, KP1, KRP2, KT1,
LAC1, LAC13, LAC16, LAC2, LAC8, LACS1, LACS2, LACS8, LAG1, LAP5, LBD20, LBD38, LCR10, LCR12, LCR28, LCR5, LCV3, LEA, LEA18, LHCB2.1, LHW, LIP1, LOG1, LON2, LOX1,
LPAT2, LPLAT1, LPR1, LRX2, LRX3, LSH1, LUL3, LYK5, LysoPL2, LZF1, M17, MAA3, MAM1, MAMI, MAP1A, MAP70-2, MAPKKK15, MAPKKK18, MAPR3, MBP1, MBP2, MED22B, MED9, MEE23, MEE26,
MEE3, MEE32, MEE55, MEF21, MEKK1, MES6, MFDX2, MIA40, MIF3, MIND, MIR157c, MIR159a, MIR166e, MIR167d, MIR169b, MIR171c, MIR172b, MIR418, MIR828, MIR858a, MIR866, MIR867, MIR869, MIRO3, MKK2,
MKK4, MKS1, ML1, MMH-1, MMT, MOT1, MPK1, MRU1, MS2, mSFC1, MSH4, MSH6, MSL3, MSR2, MSRB6, MSRB8, MSS1, MTHFR1, MTHFR2, MUB6, MUG7, MUG8, MYB118, MYB120, MYB19,
MYB26, MYB3, MYB32, MYB33, MYB4, MYB43, MYB58, MYB6, MYB62, MYB63, MYB66, MYB68, MYB7, MYB84, NAC007, NAC014, NAC042, NAC088, NAC090, NAC096, NAC3, NAC6, NAP57, NAT7, NBR1,
NCRK, NDA2, NDL2, NEK5, NERD, NF-YA6, NF-YA8, NF-YB11, NF-YC3, NF-YC4, NF-YC8, NF-YC9, NiaP, NIMIN-3, NIP1, NIP2, NIP2;1, NIT1, NIT3, NPY5, NRPB10, NRT1.6, NRT2.3, NRT2.6, NSP1,
NSP2, NTT, NTT1, NUDT9, NUP155, OASB, OBE1, OBP2, OEP16-1, OEP37, OFP17, OFP5, OFP8, OLI2, OMR1, ORC4, ORP2B, OSB4, OSM34, OTP85, P40, PAA1, PAB4, PAL1, PAL2,
PAL4, PAP1, PAP20, PAP21, PAP25, PAR1, PAR2, PARP2, PAS1, PBL1, PCK2, PCR11, PCS1, PD1, PDCB3, PDF1, PEN1, PEPR1, PERK10, PERK2, PEX1, PEX7, PG2, PGAZAT, PGI1,
PGM, PGR3, PGSIP4, PGSIP8, PH1, PHO1;H1, Phox1, Phox2, PHT2;1, PHT4;2, PHYE, PI-4KBETA1, PIF4, PIP2;5, PIP2;8, PIP2E, PIRL1, PIT1, PKP-ALPHA, PKP-BETA1, PKp3, PLAT1, PLMT, PME1, PMEAMT,
PMEPCRF, PMH1, PMI1, PMSR2, Pnsl5, PP2-A13, PP2-A4, PP2-B14, PP2-B15, PPDK, PPOX, PR4, PRA1.G2, PRK, PRMT3, PROPEP3, PROPEP4, PRP1, PRP2, PRP39-2, PRPS20, PRR1, PRS, PSAD-1, PSAT,
PSAT1, PSBY, PSD1, PSD3, PSS1, PUB26, PUM11, PUM21, PUP11, PUP3, PUP6, PUP8, PWP2, PYL10, PyrD, QRT1, QRT3, QS, QSOX2, QUL1, QWRF2, RAB1A, RABA1d, RABA1f, RABA3,
RAD52-2, RALF1, RALFL24, RAN1, RAN4, RAP2.7, RAPTOR1, RARE1, RBOHD, RBP47C', RCI2B, RD21A, RD21B, RD22, REME1, REV3, RFR1, RGF8, RGL1, RHA3B, RHS17, RHS8, RING, RING1B, RIP2,
RIP3, RIP5, RKL1, RLP1, RLP11, RLP12, RLP18, RLP3, RLP30, RLP31, RLP35, RLP36, RLP37, RLP6, RMA3, RNR2A, RNR2B, ROF1, ROP1, ROP2, ROPGEF3, ROPGEF8, RPA1A, RPB5E, RPE,
RPL21C, RPN10, RPS1, RPSAb, RPT1A, RRTF1, RS40, RTFL14, RTFL15, RTV1, RUP2, RUXF, RWP1, RXF26, SAC8, SADHU9-1, SAF1, SAHH2, SAM-2, SAM1, SAMC2, SAPX, SAUL1, SAUR21, SBE2.1,
SCL30, scpl10, scpl25, scpl29, SCR, SDD1, SDHAF2, SEC, SEC5A, SEN1, SEOR1, SESA4, SEX1, SFH3, SGB1, SHM4, SHS1, SIC, SIEL, SIS3, SK2, SK32, SK42, SKP2B, sks16,
SLP3, SMC3, SMT1, SMT2, SNOR108, SOS3, SOT12, SOT16, SOT17, SPCH, SPH1, SPL7, SRF6, SRG3, ST2A, STR18, STT3A, STY1, SUB1, SUC1, SULTR3;1, SUVR2, SUVR4, SWEETIE, SYP61,
TAF4, TAR1, TBL16, TCP12, TCP20, TCP4, TCP9, TCX2, TDT, TED3, TED6, TET14, TGA4, TH1, TIC, Tic20-IV, TIL, TIP3;1, TIR1, TLP1, TMO6, tny, TOC1, TOC120, TOC75-I,
TOC75-IV, TOP1ALPHA, TOP3A, TPD1, TPPJ, TPR14, TPX1, TRA2, TRFL1, TRM11, TRM14, TRN1, TRO, TRP1, TRX5, TSA1, TSB1, TSB2, TSBtype2, TSF, TT4, TT7, TTG2, TTL, TTL2,
TTL3, TUA5, UAP56a, UBC3, UBC35, UBC4, UBC5, UBP13, UBP1A, UBP21, UBP9, UBQ7, UBQ9, UCC2, UCC3, UCNL, UGT71B6, UGT72B3, UGT73B4, UGT74D1, UGT78D1, UGT89B1, ULI3, UMAMIT31, UMAMIT6,
UPL1, UPL2, USP, UXS3, UXS6, VAMP725, VAR1, VCS, VEP1, VFB2, VFB3, VIN3, VLN3, VLN4, VPS45, VPS60.1, VRN1, WAV2, WCRKC2, WDL1, WIN1, WIN2, WNK4, WPP1, WRKY45,
WRKY48, WRKY49, WRKY62, XBAT34, XI-I, XIE, XIG, XND1, XPB1, XTH20, XTH7, XYL4, YLS2, YLS5, YUC5, ZAT6, ZF2, ZFP3, ZFP5, ZW2

Transcription factor: MYB13 (AT1G06180)
